# HCA2 (AT5G62940) (part 4 of 6)

Organism: Arabidopsis thaliana
Source: AGRIS AtRegNet

DAP-seq targets, PMID 27203113, continued:
ATSK12, AT4G16807, AT1G42924, AT1G27750, MIR842, AT3G15260, AT1G54575, AT2G05580, AT3G54940, AT2G47550, AT5G35970, AT1G28020, AT1G30200, TXR1, AT4G37810, AT3G58193, AT2G13450, AT5G27980, BEH3, TBL39, AT4G37700, AT5G46030, AT5G33306, AT1G77765, AT3G53980,
AT2G15750, ROPGEF5, AT5G38710, AT4G02940, FdC2, AT2G04170, RTFL3, AT3G59926, AT1G53370, XTH14, AT3G48185, AT5G41140, AT3G22845, NOI, AT1G02360, AT5G65495, AT2G17860, HAT22, AT1G05740, AT2G13710, AT2G04220, AT2G20618, AT3G15578, AT5G48660, AT1G03365,
AT1G42450, AT5G32875, BKI1, AT3G43575, AT4G38980, AT5G24760, AT3G59080, AT2G24617, NUDT20, AT5G24220, AT2G32275, LpxB, AT3G13275, AT2G37290, THX, AT1G77810, SNL4, AT2G37195, AT1G07990, AT2G43120, AT5G24060, SOB3, AT3G15630, AT1G72420, AT1G29380,
AT5G44470, NP2, SRO2, AT5G01380, AT2G38510, AT1G31310, AT5G53730, AT5G16420, AT4G08360, AT2G20597, AT2G21045, AT1G13608, AT2G29790, AT2G15128, AT1G22950, AT5G14500, AT4G11340, PUP6, PARVUS, AT2G26720, LSH3, AT5G49850, NTMC2T6.1, AT3G44010, SCRL21,
AT5G08520, AT4G08260, AT3G50610, CASP, IDL3, AT4G12790, AT3G19508, AT1G31983, CHR4, AT1G11090, AT4G31490, AT1G36350, ATM, EXPA11, AT4G19670, AT1G71690, CIPK12, AT1G55915, AT5G41685, AT1G24095, GT72B1, AT4G08910, PSD1, AT3G20010, AT5G20045,
AT-IE, AT3G33076, U6acat, FIM5, ECT2, PP2-B12, HB32, ACDO1, AT5G59110, AT4G38890, AT2G42300, AT5G24355, AT1G61080, ADA2A, AT1G13550, Phox4, AT3G30719, BBM, AT4G23390, CAF1, RLP24, AT5G14011, AT1G71020, AT1G14990, AT2G24800,
AT2G31271, LFR, ATSAC1, HDG8, AT1G49990, AT3G21910, GDU4, LCR29, AT4G28940, AT1G06330, AT1G33835, AT5G62290, AT5G01849, AT4G37880, ROPGEF11, AT3G04050, GL3, SAH7, AT3G42120, AT1G64142, AT2G13630, AT4G36860, AT1G43845, AT5G10290, SAG13,
PSKR1, AT4G36840, AT1G09625, SLAH4, NRPA1, OVA1, SCA3, ZF2, AT4G00585, AT1G63200, AT5G45700, AT5G65305, AT2G30690, AT1G58420, TGA7, AT3G58770, AT4G24860, AT5G34833, LAX2, AT5G28523, MIR159a, NDB2, AT4G13590, AT3G05990, MES10,
ERF4, AGL15, AT4G06599, OBP2, AT3G54080, AFH1, AT4G38730, AT3G30708, PMT6, TOE2, AT5G35430, SK14, AT1G18270, CHX18, AT1G24148, AT1G35333, PGSIP3, AT1G70020, AT3G05050, RAC6, MLO4, VLN3, EXPA4, AT1G78500, AT5G42235,
APO4, AT3G22270, AT4G15620, AT4G34975, AT5G45320, AT3G58035, AT4G00356, AT1G36933, AT1G14210, AT5G42655, AT1G12330, AT1G35170, WCRKC1, AT1G48590, RPF3, AT1G78820, AT3G32389, SCPL11, AT1G35625, AT1G04040, AT3G18250, SK41, UCL1, AT2G38380, CPZ,
CHX11, AT1G29000, AT3G24510, CYP724A1, FER1, AT3G42203, AT2G11880, MIR319c, PSY, CYP735A2, AT3G28800, AT3G20015, AT5G40960, AT1G65481, AT3G06070, LOG3, AT3G45160, AT3G45730, AT5G38210, AT1G13000, AL1, NAC074, AT4G22620, AT2G09860, AT3G50200,
AT1G31900, MAKR1, AT5G38960, AT2G44820, AT1G72210, AT2G37070, AT1G50040, AT2G22760, FED A, AT1G33950, AT3G47410, AT2G02400, AT2G15025, AT2G36916, KCS1, HB27, AT5G57181, AT5G05140, HIPP25, AT1G14330, GSTU22, CIP111, AT3G03855, RABA1i, AT5G29060,
AT2G16690, UGT73B3, BRCA2B, AT1G68140, ARAD1, AT1G44020, AT5G07030, LPPepsilon2, AT1G27020, AT3G20260, AT5G23510, AT2G17540, AT5G34854, AT5G32520, CID11, RUB3, NAP1;3, COR413-PM2, NEK5, AT5G56850, SYTB, ZFP5, VPS2.2, AT5G62623, GPP1,
BRCA1, AT2G04031, AT3G45755, CSTF77, AT1G78410, ABCB18, PUM3, MFP1, AT5G23920, AT5G65290, AT2G04230, AT3G49820, PRK, AT2G27315, AT1G09580, AT4G09584, DAR3, ATRZ-1A, AT5G01365, AT3G17110, PYL11, AT5G63710, AT5G45120, AT1G72140, AT4G04980,
BGAL15, AT1G20300, emb2458, MNP, AT3G48205, HO2, AT4G20880, EXT13, AT2G13146, AT2G20350, WRKY24, ZIP6, WOX13, ATFP8, AT2G20625, MAD2, AT2G16000, AT2G07550, AT1G04500, AT1G15970, AT1G18090, TOPP5, UBA1A, AT5G60010, AT1G36490,
AT3G21570, AT4G08960, AT2G24110, KCO5, DEG12, GRP9, MYB116, AT4G33380, PGL1, AT2G24615, AT3G16510, AT1G02660, AT1G67780, AT2G13170, AT5G37570, AT1G58130, REM1, RCE1, AT1G63210, AT2G03010, BGAL10, AT2G10802, AT3G30700, AT5G26220, TBL33,
AT4G18150, AT2G16050, AT3G17920, AT2G32970, ERF12, AT5G56790, AT2G34186, SADHU5-2, ALDH2B4, AT4G17420, SMAP2, AT3G03880, ABCG5, DUF9, AT5G38035, TAFII15, AT4G03920, AT5G55720, AT4G13650, AT5G13140, KAT1, AT1G05520, AT4G04340, AT5G21222, CIB5,
RBL6, TROL, AT1G13607, YUC7, AT3G16020, LAS, GPX2, AT4G33620, AT2G35570, AT1G80510, EMF1, AT3G28315, AT3G43620, AT3G44980, NUDT11, AT1G14910, HB4, ECIP1, PEP, AT1G01570, AT3G57680, AT2G24330, AT1G32650, AT5G01910, SHM4,
AT2G13280, MIR395d, AT3G43450, EIF2 BETA, AT3G32940, AT2G18180, AT5G45790, AT4G23110, AT1G03520, AT3G45550, CYCD6;1, WRKY38, NIP4;2, DCL4, NEK4, AT2G17050, AT2G05590, AT3G29796, AT2G02910, AT1G03920, AT2G45940, CYP71A23, GSA2, PRE5, AT4G08107,
AT5G55650, AT2G25460, EPR1, AT2G26050, FBL17, AT2G05260, AT5G39560, HIPL2, AT2G39210, AT1G75230, AT5G18160, AT1G53180, AT4G32785, AT4G26620, AT1G62030, AT1G19160, AT1G12015, AT5G15022, AT3G24610, AT5G54790, AT2G20330, ABCG10, AIL6, AT5G50011, ATHXK4,
AT5G18990, AT2G36090, AT1G10850, AT3G44516, AT5G50060, AT5G43740, CID12, AT2G38070, AT3G51940, AT3G28958, AT1G09250, AT5G47830, AT1G47740, RGL2, AT2G38820, AT5G53910, AT2G11040, AT1G57835, AT4G13470, AT4G09770, AT5G56310, AT5G56810, TBL37, APL4, AT4G04255,
NRT1.7, ARF2, AT2G44260, DREB2A, AT2G34240, SK42, AGL82, LBD18, AT2G46810, GalAK, AT4G03916, AT1G22190, AT3G04860, AT3G17740, AT1G27200, PHT3;3, AT4G32530, AT5G52145, AKINBETA1, AT2G10605, AT3G24465, AT1G24300, AT5G35657, AT3G11964, SRF4,
GOS12, BPC2, AT3G29036, AT1G47400, AT5G15040, AT3G43571, LZF1, MTHFR1, AT5G12930, RPT5A, ECA4, AT5G19480, AT4G13200, PAP3, AT5G66500, AT2G30766, PAD3, AT5G44060, AT5G20440, CYP71B28, AT1G42460, TRFL1, AT3G49230, CRT1, AT2G02600,
AT5G47130, AT3G07010, AT3G28830, AT1G04290, AT1G68280, AT2G15440, AT5G49690, AT4G08345, AT2G25735, AT3G30867, AT2G01810, AT1G06470, IDD12, AT4G13000, AT1G67720, MIR773a, AT1G70550, AT3G45120, AT4G30330, HVA22C, AT5G46970, AT2G38350, KTF1, AT1G60000, PPa2,
AT5G05840, MIZ1, ATG2, AT3G11860, HGL1, AT3G30520, AT5G65500, AT4G06688, AT3G24670, AT4G34380, AT2G05715, CPK5, AT4G28811, AT1G22080, AT5G62890, EIN3, AT1G02570, MYB96, AT1G06090, PUP19, MEF19, AT1G58242, AT5G01445, AT5G42232, AT3G07760,
AT1G55460, AT5G01210, AT2G25030, AT5G28060, AT3G58470, AT3G52460, AT1G21300, AT4G17690, AT4G11630, AT3G43690, AT2G15020, AT2G42860, AT3G28260, AST91, AT3G23600, AT5G62260, AT4G02425, AT4G31230, AT2G44290, AT4G04730, NGA3, AT1G75610, AFR, AT3G04410, STL2P,
AT4G31140, AT3G42050, AT4G18180, PLP8, FBH3, AT1G19620, SK4, ABCG21, AUX1, UMAMIT42, AT2G45220, AT5G39230, AT5G19440, AT2G35080, AT1G47370, AT4G15430, AT1G06137, AT4G11910, AT5G50340, AT3G50651, ARF1, AT5G01430, AT5G28644, EXP26, AT3G43540,
GRF8, AT2G26810, AL4, CNGC1, PUB8, AT2G19825, AT4G30990, AT5G60548, AT5G54020, AT3G42830, AT4G10300, AT1G05430, YAB3, AGP27, AT5G02760, SWEET17, POLH, AT5G64550, ATSDI1, RECQ4B, AT5G65590, TGA9, AT3G13910, AT5G56070, AT1G05710,
AT5G44250, AT2G13440, G18E, AT2G23100, AT5G14480, CASP5, AT5G17100, PP2-A2, AT5G67120, AT2G36320, XTH24, HA11, AT2G01560, TRA2, AT2G45403, AT4G09160, AT4G18580, AT2G33180, PBL1, AT1G36260, AT5G34858, AT5G08660, MYB3R-5, RBL2, bZIP58,
AT5G52680, FUT8, AT1G22730, AT3G48060, AT4G03300, AT4G32290, MSRB1, AT4G35725, AT5G67640, AT4G09432, MIR162a, AT1G31530, MYB112, UMAMIT31, AT4G17180, AT1G26170, CIPK15, AT2G42110, AT3G18640, AT1G62840, AT2G27980, AT4G04614, AT1G36485, ABCC14, AT3G25850,
AT2G18630, TBL36, RIC5, AT3G29510, AT5G10350, AT1G74205, SDR5, UMAMIT23, AT2G40120, CHX10, AT4G12210, AT5G54620, AT1G05950, AT3G62050, ILR1, ASHH4, NPC3, AT5G54980, AT1G49310, AT3G49060, EPF1, AT2G19790, AT5G46870, AT5G47455, THO2,
CYP71B35, AT3G59310, AT1G72240, MEE11, AT5G53205, AAE13, SEX1, CPK4, AT5G45590, AT2G32487, NRPB6A, LCR32, AT1G36710, AT5G53750, AT2G13706, MAP70-5, AT1G53410, AT4G08850, HCF243, AT5G63930, AT3G22436, AT3G62790, WTF9, AT1G52615, AT3G53380,
AT3G25400, RKD1, CYP706A5, ERDL6, AT5G28090, AT4G14390, IP5PI, MIR394a, SMC6A, AT5G45850, AT1G26558, AT1G80130, UBP2, AT1G11572, AT5G44350, AT2G41440, TMK1, AT3G59370, AT3G14480, UGT84B1, AT4G08370, AT5G51250, DEAR3, AT4G19510, BLI,
AT2G24205, SIR, GLL22, AT2G46580, AT1G69825, YY1, OCT4, AT4G32110, LHCB2.3, APK3, PP2-A9, LCR42, AT2G24250, AT5G11820, PPC4, ATL4H, AT1G52810, CYP76C6, AT3G28310, AT3G62970, AT3G52580, AT3G28370, AT2G26380, LOX4, SCRL16,
AT4G16563, AT5G43066, U3D, KCO3, AT2G27535, iqd33, AT4G33770, MAKR5, AT3G13900, AT1G04300, AT2G41450, AT1G37038, AT1G42490, AT2G11200, LCR68, AT5G54780, AT1G78180, LPAT5, AT1G55430, UPL7, AT4G28150, AT5G57830, HMA4, ERF38, SEP1,
AT1G74790, AT2G25305, AT5G52901, AT1G54880, AT4G00530, AT5G36297, AT4G14470, AGL28, AT3G51000, AT3G50020, AT2G41380, TBL19, ING1, AT5G13240, AT4G00420, RRP45a, AT1G19990, AT4G09190, AT1G50380, OTP51, RS31, AT5G41450, PTB3, AT5G64030, PLP9,
AT4G00165, NYC1, AT4G20210, BGLU31, ZAT, AT4G36790, AT5G60370, AT2G37370, HAM3, AT4G12160, AT3G26800, UBQ4, AT2G43660, CYCA2;4, AT3G57710, AT5G04760, TPR1, AT5G12890, AT5G59350, AT3G16530, PCNA2, AT4G06641, AT2G13335, AT2G30710, AT2G26190,
AT5G22850, LBD26, AT1G48580, AT1G79640, ABCA3, AT2G10260, AT2G11030, AT3G59460, ELF6, AT4G14450, AT5G50900, AT5G44080, AT2G05830, HB30, AT2G11345, SCRL2, AT1G47395, FER3, ASE3, HPT1, AT4G39780, BLH1, AT3G49305, AT-HF, AT2G28120,
AAE15, AT5G55430, AT3G28695, KAN2, PGLP2, AT1G18265, AT1G49790, scpl20, CLE43, AT5G54930, AT3G28155, AT3G14280, AT5G37710, SERAT3;2, AT5G28672, AT5G41940, AT1G45090, PAL3, AT1G36920, TRM4, GSL10, AT4G23895, ATSYTF, CJD1, AT5G35798,
HCF106, AT4G39230, AT1G04900, GID1B, AT3G12320, AT1G43020, AT4G10955, ABCB6, AT2G18690, AT5G37870, AT1G01305, WPP1, AT5G40980, AT3G47070, RBL4, AT2G25070, BEL1, CYP709B1, AT1G21475, AT5G06570, AT1G64620, AT1G15430, RR5, AT4G00920, AT3G14970,
AT1G68860, AT3G50505, AT5G46915, AT5G38096, IPS1, AT4G10050, AT1G22140, AT5G37380, AT2G21655, AT2G07470, AT4G31060, ABCG24, TLP11, AT4G26483, ABCG12, AT1G67190, CBL8, AT1G51520, TPS04, emb1974, AT2G32210, AT3G13560, CBL10, BRD4, AT3G02630,
WRKY2, AT5G27220, AT2G14900, AT5G05790, ICE1, AT1G53610, SHI, AT3G23300, RNR2A, AT4G34320, AT1G80940, AT5G38275, AT4G20300, ABCG22, AT2G29800, TK1a, GATA15, P4H2, AT1G67520, AT1G72090, AT2G42550, NAC095, cICDH, AT3G09162, 4CL5,
CB5-D, PSBW, AT3G61330, AT5G56220, AT3G52530, AT2G04925, AAP3, LCR, NEK1, 3BETAHSD/D1, AT1G48360, AT5G44090, AT5G38540, AT1G18871, AT4G39235, CLE12, AT3G21650, FRS10, AT2G33255, RABC2b, AT1G16040, AT2G17920, AT4G39195, AT5G55770, CENP-C,
SHN2, ROD1, AT3G45430, AT5G19070, SLD1, ASML2, AT5G08391, AT1G68780, HOS1, AT5G51360, AT1G36190, AT2G22650, MIR166e, LBD9, AT4G11410, AT5G11020, SERK5, NAC099, AT3G43442, CCT, PFK3, AT1G54430, AT2G11410, AOC1, SCL33,
AT3G59750, AT2G15340, AT5G34847, AT3G48480, AT3G28705, BR6OX2, AT5G28487, AT3G50123, AT5G40348, AT1G61980, AT3G28450, HUA2, AT1G14040, AT4G15730, AT1G70949, AT1G07440, KDTA, AT2G39560, GGT3, PSAT, AT3G28330, AT3G26511, AT2G37880, AT1G51620, AT3G26530,
RAX2, AT5G65220, AT1G57690, AT1G65240, CRF8, MYB78, AT2G41905, ARR3, AT5G02021, AT5G01260, PSK6, AT1G15030, RBP47C', AT1G69140, AT1G35350, SMU1, SUC5, AT3G26580, AT1G76350, AT5G26810, ACS9, PTAC4, WRKY18, CNGC18, CLP2,
AT1G15015, AT2G20010, BZIP9, AT5G14970, AT5G59660, AT4G17915, PPDK, BSK9, AT5G18720, UMAMIT29, TADA, SK20, AT3G20200, BSK5, AT5G05050, AT5G15740, EXPB1, UCP5, EXL5, AT4G02733, AT5G12000, ARF18, PP2C74, AT1G27752, CRK,
MIR395c, QC, AT3G08610, AT3G13610, OS9, AT2G41330, DRIP2, AT1G24792, FTIP1, TPS3, AT1G54310, AT2G11462, AT3G04920, VHA-A2, AT5G11910, AT4G16460, AT2G26440, AT4G31760, AT1G53860, AT2G25560, PDLP6, AT3G46720, AT1G28740, AT1G19340, KAN3,
RRS1, AT2G02205, SULTR1;1, AT1G13310, AT5G49430, AT1G44414, MYC4, HEXO3, AT3G47021, AT5G44360, AT5G60670, AT3G20990, AT3G02290, PHO1;H1, AT3G53560, PP2-A4, AT4G08593, AT5G01890, LpxA, ATG18C, AT3G32975, AT3G25660, AT1G22440, G2484-1, DCL1,
AT5G37590, AT3G19370, LAC7, WRKY51, AT3G15670, AT5G57340, AT2G31050, AT3G56275, AT3G15800, MIR157a, AT5G59330, SPT, AT5G34880, MIR402, AT5G39205, AT1G13670, AT5G45240, AT1G63110, DUR, TIP1, AT3G14700, AT4G13990, AT1G04000, AT5G23470, AT2G41820,
NAC011, AT5G58370, EMB2719, GSH2, AP3, AT1G52857, AT3G18580, PEPC1, AT1G03580, RBP45B, AT2G27775, RANGAP1, AT1G44674, AT2G44280, AT4G18520, ARASP, AT5G65880, AT1G71000, MEE21, AT2G28010, AT1G42816, AT3G11960, AT2G37435, UBQ1, AT1G08760,
PFD3, HB52, AT4G16745, AT2G39320, AT5G37880, AT5G58330, HDG4, AT3G24210, UGT85A2, AT1G04670, IRT1, AT4G38052, SPP, AT4G18220, AT2G26860, AT1G37933, AT2G12410, RLP37, MYB68, AT5G40060, AT3G50925, AT4G37445, LOG2, ATTPS6, scpl23,
PEL1, ALDH6B2, AT3G05540, AT4G24290, AT2G27060, AT2G28280, AT2G07120, AGL83, AT3G13500, AT1G06840, AT4G31020, AT5G35073, IAMT1, AT5G54950, AT5G48960, AT2G18590, ALDH3H1, AT3G56408, SYTD, AT1G05280, SMO2-2, MYB31, AT5G47700, DREB2B, AT3G42316,
ARR6, ZFWD1, AGD1, AT4G28400, BME3, AT5G06610, UXS6, AT5G28288, AT3G06920, AT1G65940, GLR2.9, TAG1, AT4G09500, bZIP4, NF-YA10, AT3G60080, LBD41, AT1G50570, GLX2-4, AT4G02410, AT3G61930, AT2G21550, AT3G46086, RGLG3, AT2G03930,
MYB32, DIN9, AT5G57150, AT4G09640, AT3G63450, GRP-3, AT5G28450, AT4G26540, emb1997, AT2G16250, AT4G24550, NAC071, AT1G80640, VPS28-2, AT3G59110, MYB111, VAR1, AT5G37470, PDV2, LUL3, ANTR2, AT1G20470, BOP2, EHD1, ACX5,
BASL, AT3G11870, AT1G06710, HBI1, AT1G62085, MOS1, AT1G20100, AT2G34590, AHL20, PAH2, CSA1, AT4G20030, PAO5, AT5G48140, AT1G10585, PUM1, AT2G43560, AT2G28320, EXT3, SRD2, AT5G44565, NUDT3, AT5G40640, AT4G36560, AT1G14820,
TMN6, AT1G26800, AT5G24810, ACP2, AT2G06500, AT2G19700, AT1G20030, AT4G30260, AT1G44160, AT5G15990, AT4G05071, AT3G32904, AT5G51270, AT1G61180, AT4G22760, AT1G04555, AT3G22410, PIRL3, CDL1, AT3G28410, AT1G28002, AT1G61740, AT2G06810, AT1G56242, HA8,
MOD1, AT1G51240, CAL, EXPB2, AGF2, UBQ10, SCL13, AT2G26692, AT2G37910, SERK1, AT1G26235, AT4G37190, GDU7, AT1G53660, PLDP1, AT5G42670, AT4G17908, AT1G78720, AT5G49665, AT3G62870, AT5G42330, AT2G30090, SGT1A, AT5G61300, NAC047,
AT3G04490, WRKY71, AT5G60650, AT2G22160, MIR393a, GLYI8, AT1G21510, AT3G15534, RBOH F, AT5G35720, PAP17, ICME-LIKE2, LTP, AIM1, AT2G26030, RPL, AT2G30550, AT3G13062, AT2G11820, AT3G12020, AT5G59055, AT3G22520, LHCB3, AT5G52280, AT1G30760,
AT4G09480, AT1G18950, AT5G05530, RR23, MAF4, AT1G04990, AT2G03080, AT3G46300, AT5G55580, AT4G01490, BON1, AT5G65860, CHLI1, MYB73, AT3G48195, AT2G10990, AT1G36675, AT4G18260, AT5G03440, BGAL5, AHL22, AT2G31920, AT1G49170, AT1G69860, AT1G09460,
AT5G61345, AT2G28690, AT5G16090, AT4G32820, AT1G68330, BBX18, AT2G07790, AT3G24130, AT2G14550, AT1G45207, AT4G20730, SAY1, AT5G45760, HOL3, AT2G23834, AT1G61000, AT2G33170, SWEET10, AT4G04315, AT2G10265, AT5G47180, AT2G07510, AT3G15690, ATMAP4K ALPHA1, AT1G75860,
AGL57, MIR166g, PGL5, WRKY15, ROC1, AT5G26300, AT1G70810, AT3G15940, ARAB-1, AT3G02740, AT5G09880, AT3G42970, AT1G15045, HB6, AT1G65710, DEL1, AT4G17070, AT2G47120, BTI1, AT2G37420, RALFL30, AT3G20730, SECA2, XRN3, AT3G42280,
AT1G75050, MES15, AT3G26614, AT2G03931, AT1G14688, AT2G19180, AT4G16850, AT1G07850, AT2G21920, AT4G25580, AT3G52360, SPPL1, CLE16, AT3G16650, AT1G79020, LCR15, AT5G63460, AT3G56870, AT1G06730, LUP2, AT1G70390, AT5G10980, AT1G01180, EXO70H1, AT2G02050,
CYP79B2, AP4.3A, AT3G31960, AT1G03340, ALDH2B7, AT2G18910, MORF9, AT4G02930, AT1G53980, SAMTL, AT3G30345, AT3G53235, AT1G48010, ELF3, AT5G54148, BGAL2, CYP5, AT3G30841, AT5G09445, AT5G62560, GSTU8, AT4G16610, UTR1, RTFL19, AT3G27680,
PGI1, AT3G03370, NRPB10, AT2G34110, AT1G64830, AT4G02690, AT5G40720, TES, AT5G37890, AT5G59170, AT2G16460, FBH1, AT5G47740, AT5G37000, AT3G66654, FAD3, GSTF2, AT3G44830, AT1G67800, AT1G12490, AT5G54520, TED3, BARS1, AT5G33300, AT5G27606,
BT1, AT3G46110, EDA21, AT3G50850, AT2G41745, CDF2, AT5G58900, IDL5, AT5G48490, RTFL13, AGL94, AT5G02890, AT3G42836, AT3G09975, TOC75-IV, GAPA-2, AT1G21990, MEE66, YUC1, AT1G22330, H2AXA, AT1G63835, AT3G29772, ATE2F2, AT1G49800,
AT1G11925, AT2G45870, AT2G34530, UBP15, AT5G40700, HKL1, AT3G31395, PATL2, AT2G40260, AT4G33080, AT3G47210, AT5G04780, AT2G23710, AT2G17115, AT1G27110, PUB45, AT5G23235, AT3G06590, AT5G51670, AT1G47606, AT4G13970, AT1G68470, AT3G06310, GLR3.6, SEP4,
OFP12, 5PTASE11, AT2G05420, AT4G22190, D2HGDH, AT3G42255, JOSL, WRKY47, AT3G28680, AT2G11350, KT5, AT5G08110, AT1G35830, AT5G35688, SVL1, AT1G46192, AT5G64552, AT5G36960, SPX4, AT3G45390, AT3G60245, AT2G30220, AT2G28105, AT4G18250, AT5G33404,
AT5G25240, AT4G20760, UGT73B1, ROP9, AT3G27400, AT5G17847, AT5G23575, AT1G66180, AT5G53960, AT3G14840, AT1G45010, AT5G18940, PHT4;2, AT1G70885, AT1G14480, AT3G18430, EXO84B, PAP18, AT5G35495, AT3G01810, AT5G45570, AT4G36791, HSFA3, AT4G32510, AT5G66455,
AT5G17650, APEM9, AT2G12470, ATLP-1, VIP4, IAA16, ANNAT2, TT5, AT2G07300, UBC10, AT3G08947, AT1G35600, IQD7, CHIL, AT3G17365, U2.7, PDF2.1, AT5G16120, RABA4a, KAT3, AT4G04632, AT5G33381, AT3G29305, UMAMIT34, VTC2,
CYCA1;1, WRKY48, EXPA15, AT5G53451, NUDX27, AT2G18010, CYCT1;3, AT2G15870, AT1G76770, AT3G29440, RIN4, AT3G51620, AT2G47670, AT2G43720, DAF1, ILR2, AT1G29025, AT1G53633, IAA14, PIP1;4, AT1G63480, AT5G42690, SPL5, AT1G15230, NIA2,
AT3G58720, AT3G07820, AT2G12660, RE2, AT1G13760, AT5G37310, AT5G50010, AT1G74630, POLD4, AT1G22700, AT4G06750, CYP71B8, DUF 10, AT1G67910, AT3G28940, AT3G58630, AT2G11830, PAN, FOA1, AT1G19420, AT5G48710, CYP71B13, AT4G24175, AT4G16442, AT5G49960,
AT1G72810, AT1G59885, AT1G30090, GALS1, AT3G18500, AT3G03460, LCR4, SWEET4, AT2G30060, AT4G22800, AT5G54531, ERF14, CuAO1, PR5K, AT3G26000, AT2G34320, AT3G30122, PAP10, HB-3, CPK29, AT2G21420, AT1G10650, AT5G03370, AT5G07650, AT4G24644,
GrxC5, UBP1B, AT1G17640, UKL2, AT1G54120, AT5G59105, AT2G05200, MEF21, NRPD1A, AT3G25200, AT5G24250, ROPGEF10, AT1G05290, AT2G27710, AT3G03150, AT5G66270, AT1G05350, UBP14, JMT, TCX2, PHT1;4, AT5G17040, AT1G31175, AT2G17830, GA2OX8,
AT1G21090, AT4G05060, AT1G49520, AT3G23470, UGT84A3, AT1G65570, AT5G35880, RLP53, AT5G29058, MIR845b, AT1G32570, AT4G19450, AT2G22520, PFA-DSP3, AT5G61100, SAR1B, AT5G10130, AT3G22340, AT1G42525, AT5G43420, AT5G24557, AT3G62070, AT2G27385, GulLO4, AT5G02460,
AT4G07480, AT5G61140, BRCC36A, AT5G51510, AT5G24318, AT3G44006, AT3G27040, AT1G77480, EME1A, AT5G14880, AT2G07070, ANX2, AT5G61330, PEX12, AT1G21140, AT1G14730, AT2G04045, IBR3, RIP1, AT1G79980, AT1G21010, AT5G22590, GSTU23, EDA32, AT5G35800,
AT1G60010, APT2, MEKK1, AT3G46186, AT1G64540, AT3G03790, AT2G03370, PHT1;2, AT4G04223, AT5G08650, AT1G80430, AT1G52460, FTSH12, AT4G10925, LBD39, AT5G60590, FEZ, AT3G06778, AT2G25975, AT5G15750, AT5G23360, AT2G39850, AT3G45275, AT5G24990, CYP83B1,
AT1G59835, AT2G10256, AT3G27325, AT5G03890, AT1G05650, PGP10, AT4G17100, AT2G23880, AT3G45810, AT3G61410, CER7, AT4G21902, MIR160a, AT5G65300, AT1G55710, AT1G75740, AT1G27890, FAR4, AT4G02370, AT2G11135, AT1G15090, AT2G05294, AT3G18470, AT1G34405, AT1G08165,
AT4G31320, ML2, AT5G26800, GDU3, PUP11, NIC3, AT2G05360, AT5G48370, AT3G46960, AT5G28720, CCP1, AT1G73850, AT1G47730, AT3G61660, AT4G27220, ABI3, WRKY23, AT3G23420, MSL9, AT1G76700, AT5G16010, BGLU41, MAP2B, NAC045, AT1G42580,
CFM2, AT2G03990, AT5G49215, AT4G02540, NPC2, RTFL9, AT1G52390, AT3G09510, AT4G16141, TPR12, AT5G38197, CK1, AT4G10500, AT1G35461, RIN1, AT1G03590, AT5G63100, NLP7, SFC, AT4G09660, AT3G60320, AT2G33200, AT5G40710, AT1G64730, AT5G37990,
AT3G60940, PUR2, AT2G23020, WIP1, AT1G69526, EMB2759, PES2, LNG2, AT4G22770, AT5G06970, AT2G22690, AT5G67630, Tic20-IV, AT5G04020, AT4G33690, PP2-A8, AT1G67645, RLK, LrgB, AT2G32450, AT2G39000, ERF9, AT3G11673, GLR3.4, AT2G15730,
AT4G19780, PID2, IGMT5, AT4G30180, AT1G52310, AT1G54750, PBF1, MAF1, AT1G09280, AT4G09880, AT3G11165, cdc2cAt, AT5G37140, AT2G39500, AT5G24200, NAC061, AT4G37295, LHY, AT3G42535, AT5G11600, cPT5, AT1G25550, TRB3, UMAMIT44, AT4G33040,
LHT1, PIT1, AT1G72800, AT1G12960, IDD7, AT1G36300, CYP705A28, AT4G00670, AT2G36710, AT2G44198, UGT71B5, AT3G42565, AT2G24880, AT5G60380, KNATM, TBL42, AT3G05415, CalS7, AT4G14695, MAN1, MIR863, AT4G33170, ATBET12, AT5G64342, GSTU3,
AT5G54550, CYCD3;2, AT1G75388, AT3G32160, AT3G46350, AtS40-3, AT4G33560, AT1G30310, AT2G23060, AT3G43420, AT2G32880, AT2G37362, AT5G59460, AT2G39782, AT4G25225, AT3G07690, AT5G37017, AT4G04390, AT5G24165, RLP7, AT1G37113, PDLP1, AT5G27470, HXK1, AT5G05598,
AT4G04925, AT5G53010, GTR1, CERK1, AT1G70985, SEP2, AT1G24160, TH1, APG8A, UK/UPRT1, AT1G71410, AT2G05240, AT5G44574, AT1G76994, AT5G52020, AT3G61310, AT2G28625, AT1G47813, NAC083, AT1G58055, WRKY7, AT4G36105, AT5G63520, AT1G28280, ABO1,
AT5G03944, AT4G16146, AT3G14595, OTP81, NOF1, AT1G28447, AT5G18740, AT5G01390, ALB4, LDA, AT1G03350, NAC077, CDKD1;3, AT3G44230, AT3G39230, AT1G71691, AT1G35535, AT2G25190, ARP1, RR3, AT5G40970, AT1G36250, CLE42, AT5G08230, AT2G45340,
AT3G45750, IDH-IV, MYB15, AT3G47342, AT2G41590, AT5G16240, AT3G50780, AT4G11310, MAP65-5, AT4G30170, CNGC3, AT3G32040, AT3G41345, AGO7, AT1G36922, AT3G09630, AT1G35950, AT2G45434, AT1G29290, XPO1A, AT5G61290, XYL1, AT3G20350, AT1G18810, SQE2,
AT1G53330, AT4G07662, CYP706A4, AT4G38810, APT1, AT5G28050, CEP3, AT5G15300, AT3G28600, BRG1, AT1G43280, PBS1, SP1L3, UBP27, ASL1, AT2G08986, CLT1, AT3G21130, AT1G21960, AT2G16018, PFA-DSP1, MYB30, AT1G48210, AT4G35987, AT5G26622,
AT4G03923, A/N-InvD, AT3G61610, PRT1, bHLH104, AT2G42910, AT3G27480, AT4G19440, APL3, AT2G14070, AT3G27250, AT5G37790, AT4G26710, AT5G01230, AT1G43820, COPT6, AT5G41980, AT4G39600, AT5G19250, AT3G43431, AT1G15560, AT5G21378, AGL21, AT2G02830, LHW,
AT2G15100, AT5G52700, WAT1, AT4G06692, AT1G48840, AT4G29035, SK19, AT4G06565, AT4G39870, TGG2, ATECP31, AT5G43960, emb2735, AT3G53270, AT1G18700, MYB33, AT2G21172, AT3G54740, AT3G29260, AT4G34690, SCR, AT5G35912, AT3G29050, MTO2, AT3G25597,
AT2G41130, AT4G02660, OVA4, CPK32, AT2G25770, AT2G44798, GUS1, LHCB4.2, ABA2, AT5G62620, NCBP, AT1G69060, AT3G08670, FUT11, AT1G62421, GASA1, NINJA, AT5G16470, MIR834, SC3, XLG3, WRKY45, AT1G24060, AT3G42792, AT3G25090,
RR22, MIR416, ACAT2, CMT3, AT5G05230, AT1G29030, STN1, ICR1, RAD50, HDA9, HDA6, PAM1, AT5G39245, PIL6, AT1G10590, AT5G28765, AT1G28060, AT2G04370, AT1G13195, AT1G76270, AT3G10760, FIB2, AT5G52055, AT2G32020, AT3G62260,
AT4G30670, AT4G37550, AT4G03290, AT1G05450, AT1G14390, AT5G55100, PIL5, PSAL, AT1G63870, SCRL9, LPPepsilon1, AT1G60060, AT3G52250, GSH1, AT1G47405, AT1G57700, AT4G21450, PER4, AT2G18360, AT5G05020, AT1G26761, FUS12, AT4G37860, AT3G26612, AT5G63990,
AT2G37160, AT2G31580, AT4G26701, ACT11, AT5G19875, AT2G44130, AT5G26620, AT4G11120, AT3G19850, AT4G08800, XTH17, NTL, AT1G67420, AT5G28052, AT1G65845, AT3G27540, AT5G25625, SWEET7, AT5G52730, AT3G24680, AT4G14200, AT1G56700, AT3G30247, AT4G06529, AT1G30470,
TPS1, AT1G03890, AT1G67865, AT4G35070, AT4G21215, PIP1B, AT1G33120, SWEET14, AT1G03210, AT5G44973, GMI1, AT1G61600, AT1G61105, AT1G23440, AT5G25290, BRG2, AT5G28580, RGS1, AT5G34864, NRS/ER, AT3G05741, AT1G12070, AT1G77160, SPS3F, KAN,
ULP1D, AT1G09410, AT3G05230, AT3G25990, AT3G09980, CPUORF7, NLA, AT4G33890, AT2G06770, GRF4, AT1G57775, AT1G14590, SRS2, AT4G07841, AT3G46340, AT2G07190, KOM, CUC3, GONST4, EMB2768, AT2G48075, AT1G21830, AVA-P1, AT1G21060, AT5G16660,
GH9B18, WAVH2, AT4G22020, KNAT6, MIR399a, BEH1, AT3G23172, AT2G24960, AT2G16220, PELPK2, AT2G43160, AT1G10865, AT1G05030, AT4G07850, UDG4, AT1G09050, GATA23, LSH2, RPL15, AT4G13690, AT3G44940, BGLU4, AT2G39300, STRS2, AT5G03020,
CES, AT5G35603, AT5G01030, AT5G43120, AT5G42370, AT2G05920, BZIP25, AT5G07890, FBS4, HB16, AT3G03940, AT1G62150, AT1G66250, CNGC11, THY-1, AT2G28605, AT1G37070, AT3G06090, AT1G22290, NOL, AT5G36275, GATL10, AT5G49465, AT2G37035, AT5G19095,
bZIP19, AT5G16740, AT1G52825, AT3G12880, AT1G61620, AT1G71950, AT1G67470, FLA15, AT1G11370, AT1G50330, AT2G06980, AT1G23710, AT5G55508, PYR6, AT5G40316, AT3G14880, AT5G65660, AT4G07706, AT4G16240, MYB88, AT4G38670, AT5G63340, AT3G28610, AT5G40860, ATP-PRT1,
AT5G38440, AT4G07693, UPL4, AT1G34640, AT5G58540, AT5G66180, AT5G43680, AT1G78940, AT3G44590, MRL1, MIR2111b, AT4G10150, GT13, FUT3, AT2G45500, CMT1, AT2G40990, AT5G54720, LRX3, AT5G51080, AT2G28080, AT4G16465, AT5G22788, NTM1, CSLB06,
ATG18H, AT1G49830, ATL8, AT4G17720, AT2G05985, AT5G60945, AT1G51980, ABCC12, JAZ7, KMS1, AT3G23170, VND7, AT1G74680, AT3G32383, AT4G12240, AT5G53720, AT1G53770, AT2G09890, CNGC4, AT5G18180, AT4G30250, AT3G26610, AT3G16560, UPS2, AT3G19540,
AT1G02700, AT2G16210, LCB1, UBC23, AT1G12170, IAA29, AT5G05180, AT3G18777, ACA11, AT1G47410, SIP3, ASD2, AT1G51230, AT5G56060, NHL3, AT3G19440, AT4G32160, AT4G22165, AT5G41920, AT2G16290, AT4G22214, AT5G60530, AT3G45190, AT2G43440, AT4G15050,
AT3G10915, TLP10, VSR6, SRS6, AT1G20940, AT1G36050, AT4G12690, AT1G58643, AT4G22360, HLL, AT1G51820, ASY1, LOL1, AT1G19600, AT2G02620, AT2G31130, AT2G19240, AT1G16960, CMT2, AT3G04390, MEMB12, AT1G64150, ARO3, AT3G60690, AT3G23175,
AT3G42791, AT3G53070, iqd2, AT5G04750, AT4G24970, GATA1, AT3G47610, AT3G57120, AT5G28285, AT4G07825, AT1G48640, AT5G28910, AT4G20800, AT2G31700, PAT1, AT5G44418, GFAT, RPL18, AT3G46384, AT1G15370, AT4G04601, AAE12, AT2G44940, FRB1, AT3G13624,
AT1G51175, VPS22, AT4G27570, FAF1, AT4G15165, AT4G28290, AT1G33102, AT3G57590, AT5G63040, AT5G16286, ATL2, EMB3142, AT5G35118, ESM1, AT3G05600, AT1G56140, AT5G18400, AT3G47400, GH9C2, JAL34, AGL81, CDS5, AT4G11385, HO4, AT1G35570,
UGT87A2, AT5G09345, MUB4, AT4G09340, GATL5, AAE3, GLX2-1, AT1G28323, AT5G13370, AT5G42265, AT4G23040, AT4G04760, NRPE5, AT3G22160, AT5G33175, AT4G06538, AT5G13810, AT1G64680, AT5G09850, TIM44-1, COP9, PRMT3, CYCB1;4, CYP71A13, AT2G06060,
AT5G07860, AT4G37950, CYP78A5, PUB29, AT1G28920, UNE7, GAUT11, AT3G59880, AT5G67350, UMAMIT15, AT3G20920, AT1G08710, AT5G13210, AT3G59780, AT1G18470, CLE40, AT5G23280, AT5G55670, AT3G26020, CLA1, AT1G67700, AT2G15150, ULT1, AREB3, AT2G31560,
AT1G07870, Fes1A, SYP72, AT1G04684, AT1G78095, CPK6, NRPD7, MTHFR2, AT1G75770, PIF7, AT5G29026, AT2G35920, ZIP1, AT4G11680, ATBETAFRUCT4, AT3G23080, SMO1-1, bZIP52, DPA4, AT3G26450, AT3G15240, TRM25, AT2G29660, NPH4, AT2G13410,
AT4G28775, TTL4, PFA-DSP2, AT2G21340, TRM5, AT4G29654, TBL43, AT3G21920, AT3G47150, AT3G43330, AT5G23130, AT4G06598, AT5G55210, AT3G01710, SUB, NDL1, EMB506, AT4G10030, ATXRCC1, AT4G16050, WRKY55, PEX6, AT3G43710, VDD, AT4G30130,
AT2G05150, HCF101, MSP2, AT1G74010, CDS4, AT5G44416, MSRA5, KCS20, AT1G41825, AT5G08390, DIR1, AT5G51960, GolS4, AT2G18240, AT4G33985, PNG1, AT3G20240, INV-E, ASPGB1, AT1G15490, CCS52A2, AT4G37220, UCN, AT2G28790, EIF4B1
